D-glucuronate catabolic process
Canis lupus familiaris, Gene Ontology annotations

The chemical reactions and pathways resulting in the breakdown of D-glucuronate, the D-enantiomer of glucuronate.

Identifier: GO:0042840
Synonyms: D-glucuronate breakdown; D-glucuronate catabolism; D-glucuronate degradation
Parent terms: is a glucuronate catabolic process
Aspect: biological process
Evidence codes: IEA electronic annotation

Genes annotated directly (3):
- CRYL1 (crystallin lambda 1): involved in, IEA
- DCXR (dicarbonyl and L-xylulose reductase): involved in, IEA
- A0A8I3RZB1: involved in, IEA
